paraganglioma
Homo sapiens, Harmonizome dataset DISEASES Text-mining Gene-Disease Association Evidence Scores

Xref MGI. (Human Disease Ontology, DOID_0050773)

Set type: disease
Association: gene-disease associations from automated text-mining of biomedical literature
Measurement: association by text-mining

Genes (92):
- SDHB (succinate dehydrogenase complex iron sulfur subunit B)
- SDHD (succinate dehydrogenase complex subunit D)
- SDHC (succinate dehydrogenase complex subunit C)
- SDHAF2 (succinate dehydrogenase complex assembly factor 2)
- PGLS (6-phosphogluconolactonase)
- TMEM127 (transmembrane protein 127)
- SDHA (succinate dehydrogenase complex flavoprotein subunit A)
- RET (ret proto-oncogene)
- ENO2 (enolase 2)
- SYP (synaptophysin)
- CHGA (chromogranin A)
- NF1 (neurofibromin 1)
- SST (somatostatin)
- TIMM8B (translocase of inner mitochondrial membrane 8 homolog B)
- SDHAF1 (succinate dehydrogenase complex assembly factor 1)
- EPAS1 (endothelial PAS domain protein 1)
- KLK8 (kallikrein related peptidase 8)
- EGLN1 (egl-9 family hypoxia inducible factor 1)
- NKAPD1 (NKAP domain containing 1)
- MAX (MYC associated transcriptional regulator X)
- CALCA (calcitonin related polypeptide alpha)
- ZNF367 (zinc finger protein 367)
- PPY (pancreatic polypeptide)
- MEN1 (menin 1)
- PDGFRA (platelet derived growth factor receptor alpha)
- COXFA4L2 (cytochrome c oxidase hypoxia associated subunit FA4L2)
- FH (fumarate hydratase)
- MLANA (melan-A)
- SMUG1 (single-strand-selective monofunctional uracil-DNA glycosylase 1)
- KIF1B (kinesin family member 1B)
- NOCT (nocturnin)
- PLEKHG3 (pleckstrin homology and RhoGEF domain containing G3)
- POMC (proopiomelanocortin)
- NCAM1 (neural cell adhesion molecule 1)
- TG (thyroglobulin)
- PPP2R1B (protein phosphatase 2 scaffold subunit Abeta)
- PIH1D2 (PIH1 domain containing 2)
- VHL (von Hippel-Lindau tumor suppressor)
- EGLN3 (egl-9 family hypoxia inducible factor 3)
- ARHGAP20 (Rho GTPase activating protein 20)
- PDYN (prodynorphin)
- GFAP (glial fibrillary acidic protein)
- RASSF5 (Ras association domain family member 5)
- GAST (gastrin)
- COX4I2 (cytochrome c oxidase subunit 4I2)
- B3GAT1 (beta-1,3-glucuronyltransferase 1)
- SSR2 (signal sequence receptor subunit 2)
- SIK2 (salt inducible kinase 2)
- MAP4K2 (mitogen-activated protein kinase kinase kinase kinase 2)
- RASGRP2 (RAS guanyl releasing protein 2)
- CD34 (CD34 molecule)
- SSTR2 (somatostatin receptor 2)
- AKAP5 (A-kinase anchoring protein 5)
- TH (tyrosine hydroxylase)
- DLAT (dihydrolipoamide S-acetyltransferase)
- NKX2-1 (NK2 homeobox 1)
- CS (citrate synthase)
- TNFRSF10D (TNF receptor superfamily member 10d)
- BAP1 (BRCA1 associated deubiquitinase 1)
- CCK (cholecystokinin)
- VIP (vasoactive intestinal peptide)
- RASSF1 (Ras association domain family member 1)
- PRNT (prion locus lncRNA, testis expressed)
- VPS11 (VPS11 core subunit of CORVET and HOPS complexes)
- HSPB2 (heat shock protein family B (small) member 2)
- KRT7 (keratin 7)
- TIMM8A (translocase of inner mitochondrial membrane 8A)
- DAAM1 (dishevelled associated activator of morphogenesis 1)
- SLC6A2 (solute carrier family 6 member 2)
- CTCF (CCCTC-binding factor)
- ARID4A (AT-rich interaction domain 4A)
- SLIT3 (slit guidance ligand 3)
- PTEN (phosphatase and tensin homolog)
- KDM6B (lysine demethylase 6B)
- GRP (gastrin releasing peptide)
- VEGFA (vascular endothelial growth factor A)
- HIF1A (hypoxia inducible factor 1 subunit alpha)
- MIB1 (MIB E3 ubiquitin protein ligase 1)
- FAXDC2 (fatty acid hydroxylase domain containing 2)
- GCG (glucagon)
- SPTBN2 (spectrin beta, non-erythrocytic 2)
- DPP7 (dipeptidyl peptidase 7)
- RARB (retinoic acid receptor beta)
- IDH2 (isocitrate dehydrogenase (NADP(+)) 2)
- SLC25A4 (solute carrier family 25 member 4)
- MPG (N-methylpurine DNA glycosylase)
- SLC18A2 (solute carrier family 18 member A2)
- POU2AF1 (POU class 2 homeobox associating factor 1)
- CALB2 (calbindin 2)
- GHRH (growth hormone releasing hormone)
- KRT19 (keratin 19)
- REN (renin)
